# A388

Organism: Homo sapiens
Source: Enrichr library DepMap CRISPR GeneDependency CellLines 2023
Set type: genes whose CRISPR knockout reduces the fitness of a cancer cell line
Resource: https://depmap.org/

Genes (328):
CNOT2 STX4 VPS52 TACC3 SHLD2 TUBB4B VMA21 ODR4 GET1 FAM50B DNAJA1 GOLGA8R WAC ENO1 VPS16 SOX9 BLM CIT RCOR2 MRPS27 KCTD10 SETD2 TRNAU1AP UBE2V1 SSBP1
RB1CC1 ENDOG EMC1 DNAJB6 TBC1D20 CMC1 MXRA7 ZNHIT1 REV3L MYO9B PABIR1 GAB1 MRPS35 KMT2D VTI1B DCTN1 SREBF1 EMC4 UBE2S CEP350 CNOT9 ISCA1 PSME3 EIPR1 ANAPC13
HDHD5 STT3A BET1 LST1 PTMS MPRIP ARHGAP11A BARD1 LMNA CWC25 TUBD1 RGPD4 FAM91A1 COG4 XRCC2 CCDC51 RSPH9 MRPS25 WDR73 RAB18 USP34 XAGE3 RMND5A FLII FLYWCH1
EFR3A ARHGAP21 PNKP CLK2 THOC6 CAPRIN1 TEN1 POLR1G CAMSAP2 MRPL11 PPIH INTS13 CSH2 CHTF8 ELOF1 ANKRD49 SACK1D CATSPER1 MRE11 WDR26 RBM10 ATXN10 NAV1 GPR17 SACK1H
MOGS CDC25B CEP120 STXBP3 CHTF18 SMARCA4 MZT2B UBA6 ADRM1 OTUD5 DNAJC13 KIF14 RIPK3 METTL15 NCOA4 HSF1 MIX23 PXN TNS2 EIF3L EIF5B NUTM2A PEX1 KRTAP9-6 MRPL28
C18ORF21 CAMLG GOLT1B TPRKB SNAP29 ERCC6L C9orf78 RARS2 TMEM151A KDM8 DPH1 INTS15 SLC3A2 NPB DPM3 MCMBP RAB35 ZNRD2 USE1 AGPAT2 NSMCE4A MYO15A TAF1D HNRNPA1L2 TMSB10
NKAPD1 SMPD4 TP63 WAPL VPS54 DTX2 CTNNA1 FOSL1 UCHL5 ALX3 UBR5 UBA5 MRPL50 EPC1 NUP58 KCNJ9 VCL ASH2L RAB6A ITGB1 UFL1 MED19 AGAP9 TRAF2 GLMN
BIRC6 CYB5B LUC7L2 MTRF1 NFRKB TNNT2 TADA3 GMNN TIGD3 TSEN34 UTP14A PEX13 SHC1 IQGAP1 DDA1 SLC25A28 AIFM1 CD2BP2 EGFR MEIOC HEXIM1 ZCCHC7 UFC1 KLF5 PIGY
ST3GAL1 NFYA HELZ DRAP1 CIRSR ESCO2 HSPA13 LRRC37A3 DAZL NFATC2IP CDCA2 KRAS MRPL17 EIF3K TBC1D16 EHMT2 MRPS15 MRPL58 SPATA31A7 C1D NAA35 POGZ ADAT3 TXNRD1 STAMBP
ATP5MG CAND1 RNF40 COG2 JUNB PTDSS1 HJV GOLGA8N TRIM43 MRPL24 CORO1C RICTOR KLF7 RTTN VPS53 SPAG5 ORC3 TBC1D28 UBE2H VEZT UFM1 NSMCE2 PIK3CA CD276 FAF2
DPH2 DERL1 CHCHD5 ASCC3 OR5L2 INTS14 TLN1 CTDNEP1 BRAT1 TGFBRAP1 MRPL9 TADA2A FERMT1 USP42 KCNK4 TAX1BP3 SPECC1L ARL4D CEPT1 EXOC2 EPOP PRKRIP1 TIPARP PARS2 DHX35
SNAI2 RELA ABHD17A NAF1 PRRC2A SKIC2 COA5 PFDN4 GPATCH1 MRPL51 CCDC137 OST4 RABL2A FGFR1OP2 MTF1 ARHGAP29 UBE2Z MED7 ZFP69 EIF4E2 VPS45 EXOC4 ZBTB12 MRPS7 POM121
AMBRA1 SLC4A1AP PRCC CCDC12 SFTA2 INTS10 MED10 IREB2 EDF1 RBM12 WNT10B SSH2 NDE1 FOXK1 CDK5RAP3 CTNND1 CRAMP1 KIF22 RBSN H2AC7 MARK2 MCPH1 HAPLN2 HNRNPA1 PTH2
CEBPD PEX6 LENG1
